Organism: Homo sapiens
Source: Enrichr library Rummagene signatures
Set type: gene sets mined from supplementary tables of open-access papers
Resource: https://rummagene.com/

Labelled down (124):
- LHFPL6 (LHFPL tetraspan subfamily member 6)
- SYNE2 (spectrin repeat containing nuclear envelope protein 2)
- TCF4 (transcription factor 4)
- NFIB (nuclear factor I B)
- CCPG1 (cell cycle progression 1)
- GBP2 (guanylate binding protein 2)
- STAT1 (signal transducer and activator of transcription 1)
- CYP1B1 (cytochrome P450 family 1 subfamily B member 1)
- RAB13 (RAB13, member RAS oncogene family)
- KRT6A (keratin 6A)
- TUBB2B (tubulin beta 2B class IIb)
- AKR1C2 (aldo-keto reductase family 1 member C2)
- TAP1 (transporter 1, ATP binding cassette subfamily B member)
- KRT17 (keratin 17)
- RARRES1 (retinoic acid receptor responder 1)
- PXDN (peroxidasin)
- FBXO32 (F-box protein 32)
- GBP1 (guanylate binding protein 1)
- FAM20C (FAM20C golgi associated secretory pathway kinase)
- PLAT (plasminogen activator, tissue type)
- GLUL (glutamate-ammonia ligase)
- CCL2 (C-C motif chemokine ligand 2)
- TNFSF10 (TNF superfamily member 10)
- TACC1 (transforming acidic coiled-coil containing protein 1)
- DST (dystonin)
- IRF9 (interferon regulatory factor 9)
- KRT6C (keratin 6C)
- HYAL2 (hyaluronidase 2)
- SRM (spermidine synthase)
- ZBTB16 (zinc finger and BTB domain containing 16)
- GSN (gelsolin)
- F3 (coagulation factor III, tissue factor)
- PARP14 (poly(ADP-ribose) polymerase family member 14)
- NEDD9 (neural precursor cell expressed, developmentally down-regulated 9)
- STOM (stomatin)
- VGLL4 (vestigial like family member 4)
- CAV1 (caveolin 1)
- AKAP12 (A-kinase anchoring protein 12)
- LAMA3 (laminin subunit alpha 3)
- KRT5 (keratin 5)
- MX1 (MX dynamin like GTPase 1)
- HADHB (hydroxyacyl-CoA dehydrogenase trifunctional multienzyme complex subunit beta)
- TAGLN (transgelin)
- CCDC85B (coiled-coil domain containing 85B)
- PHGDH (phosphoglycerate dehydrogenase)
- CAV2 (caveolin 2)
- MSRB3 (methionine sulfoxide reductase B3)
- SRI (sorcin)
- NUPR1 (nuclear protein 1, transcriptional regulator)
- TPM1 (tropomyosin 1)
- GYPC (glycophorin C (Gerbich blood group))
- TXNIP (thioredoxin interacting protein)
- LAP3 (leucine aminopeptidase 3)
- BST2 (bone marrow stromal cell antigen 2)
- MSMO1 (methylsterol monooxygenase 1)
- SP100 (SP100 nuclear body protein)
- TPM2 (tropomyosin 2)
- TSC22D3 (TSC22 domain family member 3)
- LGALS3BP (galectin 3 binding protein)
- IFNGR1 (interferon gamma receptor 1)
- SERPING1 (serpin family G member 1)
- PDLIM1 (PDZ and LIM domain 1)
- LY6E (lymphocyte antigen 6 family member E)
- SLC38A1 (solute carrier family 38 member 1)
- PIK3R1 (phosphoinositide-3-kinase regulatory subunit 1)
- ASNS (asparagine synthetase (glutamine-hydrolyzing))
- TUBA1A (tubulin alpha 1a)
- KLHL5 (kelch like family member 5)
- CBR3 (carbonyl reductase 3)
- IFIT3 (interferon induced protein with tetratricopeptide repeats 3)
- CALD1 (caldesmon 1)
- MT2A (metallothionein 2A)
- WIPI1 (WD repeat domain, phosphoinositide interacting 1)
- MX2 (MX dynamin like GTPase 2)
- COL18A1 (collagen type XVIII alpha 1 chain)
- SFRP1 (secreted frizzled related protein 1)
- APOL1 (apolipoprotein L1)
- UGP2 (UDP-glucose pyrophosphorylase 2)
- MAP1B (microtubule associated protein 1B)
- MT1X (metallothionein 1X)
- TGFBR3 (transforming growth factor beta receptor 3)
- APOL2 (apolipoprotein L2)
- ALDH2 (aldehyde dehydrogenase 2 family member)
- TGFB1I1 (transforming growth factor beta 1 induced transcript 1)
- IFITM2 (interferon induced transmembrane protein 2)
- KRT6B (keratin 6B)
- SAA2 (serum amyloid A2)
- FCGRT (Fc gamma receptor and transporter)
- RDX (radixin)
- CCNG1 (cyclin G1)
- AKR1C3 (aldo-keto reductase family 1 member C3)
- BACE2 (beta-secretase 2)
- AKR1C1 (aldo-keto reductase family 1 member C1)
- ECE1 (endothelin converting enzyme 1)
- CD74 (CD74 molecule)
- GBP3 (guanylate binding protein 3)
- CCND3 (cyclin D3)
- IFITM3 (interferon induced transmembrane protein 3)
- AKR1C4 (aldo-keto reductase family 1 member C4)
- A2M (alpha-2-macroglobulin)
- NRP2 (neuropilin 2)
- WARS1 (tryptophanyl-tRNA synthetase 1)
- EVA1C (eva-1 homolog C)
- MYL9 (myosin light chain 9)
- STC2 (stanniocalcin 2)
- C1R (complement C1r)
- HAPLN3 (hyaluronan and proteoglycan link protein 3)
- TNFAIP2 (TNF alpha induced protein 2)
- ADH5 (alcohol dehydrogenase 5 (class III), chi polypeptide)
- LIFR (LIF receptor subunit alpha)
- LAMB2 (laminin subunit beta 2)
- SPARCL1 (SPARC like 1)
- UBE2L6 (ubiquitin conjugating enzyme E2 L6)
- WDR13 (WD repeat domain 13)
- GPM6B (glycoprotein M6B)
- ADAMTS9 (ADAM metallopeptidase with thrombospondin type 1 motif 9)
- SAA1 (serum amyloid A1)
- DKK3 (dickkopf Wnt signaling pathway inhibitor 3)
- GAS6 (growth arrest specific 6)
- SLC7A2 (solute carrier family 7 member 2)
- SPARC (secreted protein acidic and cysteine rich)
- SEMA3C (semaphorin 3C)
- CTSS (cathepsin S)
- IGFBP2 (insulin like growth factor binding protein 2)

Gene list: PMC10103953-media-1.xlsx-down-gene
Study: PMC10103953
